# Dsl1/NZR complex

Organism: Xenopus tropicalis
Source: Gene Ontology annotations
Aspect: cellular component
Evidence codes: IBA biological aspect of ancestor; IEA electronic annotation

A multisubunit tethering complex, i.e. a protein complex involved in mediating the initial interaction between vesicles and the membranes with which they fuse, that is involved in trafficking from the Golgi apparatus to the ER. In Saccharomyces cerevisiae the Dsl1p complex contains Dsl1p, Tip20p, and Sec39p.

Genes annotated directly (2):
- nbas (NBAS subunit of NRZ tethering complex): part of, IBA
- rint1 (RAD50 interactor 1): part of, IEA; IBA

Identifier: GO:0070939
Synonyms: Dsl1p complex; NZR complex
Parent terms: is a vesicle tethering complex; is a endoplasmic reticulum protein-containing complex
